# Depending on gender, these genes can have varying effects on body size

Organism: Homo sapiens
Source: Enrichr library Enrichr Users Contributed Lists 2020
Set type: gene lists contributed by users
Resource: https://maayanlab.cloud/Enrichr

Genes (12):
JAK1 IRS2 STAT1 STAT3 STAT5A JAK3 IGF1R JAK2 STAT5B SOCS2 IGF1 IGFBP3
